GO term: hippo signaling
Species: Gallus gallus
Database: Gene Ontology annotations
Description: An intracellular signaling cascade that starts with the activation of hippo (STK4/MST1 and STK3/MST2 in mammals and hpo kinase in Drosophila). Hippo then phosphorylates LATS1/2, which in turn phosphoylates the transcriptional co-activator YAP1 (yki in Drosophila), leading to its cytosolic retention and/or degradation.
Identifier: GO:0035329
Synonyms: hippo signal transduction; hippo signaling pathway
Parent terms: is a intracellular signal transduction
Aspect: biological process
Evidence codes: IBA biological aspect of ancestor; IEA electronic annotation; ISS sequence or structural similarity

Genes annotated directly (7):
- AMOT (angiomotin): involved in, IBA
- AMOTL1 (angiomotin like 1): involved in, IBA
- AMOTL2 (angiomotin like 2): involved in, IBA
- SAV1 (salvador family WW domain containing protein 1): involved in, IEA; IBA
- STK4 (serine/threonine kinase 4): involved in, IBA; IEA; ISS
- TEAD3 (TEA domain transcription factor 3): involved in, IEA; IBA
- TEAD4 (TEA domain transcription factor 4): involved in, IEA; IBA

Genes annotated directly: involved in, IEA (6):
- NF2 (neurofibromin 2)
- TEAD1 (TEA domain transcription factor 1)
- WWC1 (WW and C2 domain containing 1)
- WWC2 (WW and C2 domain containing 2)
- WWC3 (WWC family member 3)
- FAT4 (FAT atypical cadherin 4)

Genes annotated directly: involved in, IBA; IEA (5):
- MOB1A (MOB kinase activator 1A)
- YAP1 (Yes associated protein 1)
- LATS1 (large tumor suppressor kinase 1)
- WWTR1 (WW domain containing transcription regulator 1)
- LATS2 (large tumor suppressor kinase 2)
